Organism: Drosophila melanogaster
Source: Gene Ontology annotations
Aspect: biological process
Evidence codes: IEA electronic annotation

Genes annotated directly (1):
- SpdS (Spermidine Synthase): involved in, IEA

Further genes annotated to more specific terms (8):
CG8032, Sms, Odc1, SamDC, CG4210, Odc2, CG7737, Dhps

GO term: polyamine metabolic process
The chemical reactions and pathways involving polyamines, any organic compound containing two or more amino groups.
Identifier: GO:0006595
Synonyms: polyamine metabolism
Parent terms: is a biogenic amine metabolic process
Child terms with annotated genes: polyamine biosynthetic process (5); polyamine catabolic process (3); spermine metabolic process (6); spermidine metabolic process (5); putrescine metabolic process (2)
